Organism: Mus musculus
Source: miEAA, miRPathDB GO Biological process mature

microRNAs (1):
mmu-miR-1948-3p

microRNA set: regulation of protein kinase activity
